Organism: Bos taurus
Source: Gene Ontology annotations
Aspect: molecular function
Evidence codes: IBA biological aspect of ancestor; IEA electronic annotation; ISS sequence or structural similarity

Genes annotated directly (1):
- QTMAN (queuosine-tRNA mannosyltransferase): enables, IEA; ISS; IBA

GO term: tRNA-queuosine(34) beta-mannosyltransferase activity
Catalysis of the reaction: GDP-alpha-D-mannose + queuosine34 in tRNA(Asp) = GDP + H+ + O-4''-alpha-D-mannosylqueuosine34 in tRNA(Asp).
Identifier: GO:0016438
Parent terms: is a mannosyltransferase activity; is a catalytic activity, acting on a tRNA
